Organism: Sus scrofa
Source: Gene Ontology annotations
Aspect: biological process
Evidence codes: IEA electronic annotation

Genes annotated directly (1):
- ALOX15B (arachidonate 15-lipoxygenase type B): involved in, IEA

GO term: endocannabinoid signaling pathway
The series of molecular signals generated as a consequence of an endocannabinoid binding to a cell surface receptor. The pathway proceeds with the receptor transmitting the signal to a heterotrimeric G-protein complex and ends with regulation of a downstream cellular process, e.g. transcription. Endocannabinoids are small molecules derived from arachidonic acid, anandamide (arachidonoylethanolamide) and 2-arachidonoylglycerol.
Identifier: GO:0071926
Synonyms: endocannabinoid signalling pathway
Parent terms: is a cannabinoid signaling pathway
